microRNA set: GO0051569 regulation of histone h3 k4 methylation
Species: Homo sapiens
Database: miEAA, miRWalk GO mature

microRNAs (4):
hsa-miR-1-3p, hsa-miR-132-3p, hsa-miR-320a-3p, hsa-miR-92a-3p
